compound 4 [PMID: 24432870]
Homo sapiens, Probes & Drugs

Targets (6):
- PAK1 (p21 (RAC1) activated kinase 1): inhibitor; biochemical pActivity 5.31
- PAK2 (p21 (RAC1) activated kinase 2): inhibitor; biochemical pActivity 6.01
- PAK3 (p21 (RAC1) activated kinase 3): inhibitor; biochemical pActivity 5.0
- PAK4 (p21 (RAC1) activated kinase 4): inhibitor; biochemical pActivity 8.12
- PAK5 (p21 (RAC1) activated kinase 5): inhibitor; biochemical pActivity 7.44
- PAK6 (p21 (RAC1) activated kinase 6): inhibitor; biochemical pActivity 6.9
